Organism: Canis lupus familiaris
Source: Gene Ontology annotations
Aspect: biological process
Evidence codes: IEA electronic annotation

Genes annotated directly (3):
- A0A8I3MZQ2: involved in, IEA
- A0A8I3S6W5: involved in, IEA
- LOC119866232 (uncharacterized LOC119866232): involved in, IEA

Further genes annotated to more specific terms (84):
ACE2 AGTR1 APOE ARL8B AVP AVPR1B BICD1 CAV1 CD4 CHMP1A CHMP2A CHMP2B CHMP3 CHMP4A CHMP4C CHMP7 CLDN1 CLDN6 CLDN9 CLEC4G CLEC5A CSDE1 DAG1 DDB1 DENR
DHX9 EIF3A EIF3B EIF3F EIF3G FURIN GAS6 GRK2 GTF2B HAVCR1 ILF3 ITGAV JPT2 JUN LOC111093726 LOC119866208 LRP1 LRP4 LRRC15 LRSAM1 MON1B MVB12A MVB12B MYH9 NECTIN1
NECTIN2 NECTIN3 NECTIN4 NPC1 PC PCSK5 PIKFYVE PLSCR1 PTBP1 PVR RAB1A SHFL SIGLEC1 SIVA1 SLAMF1 SLC3A2 SLC7A1 SMPD1 SPCS3 SSB TBC1D20 TMPRSS2 TPCN1 TPCN2 TSG101
USF1 USP6NL VCP VLDLR VPS37B VPS37C VPS4A XPR1 ZNF639

GO term: viral process
A multi-organism process in which a virus is a participant. The other participant is the host. Includes infection of a host cell, replication of the viral genome, and assembly of progeny virus particles. In some cases the viral genetic material may integrate into the host genome and only subsequently, under particular circumstances, 'complete' its life cycle.
Identifier: GO:0016032
Synonyms: virus process
Parent terms: is a biological_process
Child terms with annotated genes: viral latency (1); latent virus replication (1); release from viral latency (1); viral life cycle (72); virion assembly (23); viral genome packaging (1); virus maturation (2); viral release from host cell (13); viral genome replication (3); viral gene expression (14); viral translation (9); viral protein processing (1); viral transcription (4); membrane fusion involved in viral entry into host cell (2); viral budding (14); transport of virus (1); IRES-dependent viral translational initiation (7); viral translational frameshifting (1); viral translational termination-reinitiation (3)
